# end stage renal failure

Organism: Homo sapiens
Source: Harmonizome dataset GWASdb SNP-Disease Associations
Set type: disease
Association: gene-disease associations by manual GWAS curation
Measurement: genetic association by data aggregation from genome-wide association and other genetic association studies

Genes (188):
ADCY5, HMGA2, CDKAL1, MAP3K15, LCORL, SFI1, MYH9, ADRB1, RNF185, LIMK2, PDE3A, ENOX1, LARGE1, PDZRN3, CHN2, CALM2, GRIK2, PVT1, GAS2, ZBTB20, CENPM, CARS1, PTPRM, STEAP1B, SORBS1,
SLC2A4, ABCA4, PCSK2, NRG1, ELMO1, SH3BP4, UNC5C, CDC6, SSR3, TSBP1, LOC100132891, LOC100294145, TBC1D22A, TBC1D14, SMYD3, PDE5A, ABCC4, PRRC2A, RETREG1, KAZN, KCNN2, MARCHF11, NCALD, MACF1, IL1RAPL1,
ENTREP2, ISM1, IL12RB1, DNAH11, TBC1D31, NTN1, FGF12, MTUS1, OR2L13, MAP3K5, MYO5B, TMEM63C, NRXN1, SCOC, SH2D4A, LOC645513, RNF17, ZNF202, GAP43, LOC284661, KCNAB1, KCNMA1, NRXN3, NEGR1, FABP2,
ZMIZ1, NBN, DNAH5, PPFIA2, PEX7, CERS6, VWDE, ADD1, SIK3, CTIF, CADM4, LOC63930, PAFAH1B2, ZNF714, MAPRE2, ACSS3, PKD1L2, MS4A4A, MACROD2, RBFOX3, KRT35, SEMA3A, KRT2, HECW1, ALPK1,
MAL2, SDK1, CFAP61, SH2D4B, PHACTR1, SPOCK3, CCR5, CDH8, DECR1, NECTIN1, NEB, CDH13, DPP10, GRIP1, GRAMD2B, EPB41, RGS6, ATP8A2, LRP1B, BID, TLE3, MUC4, RAI14, NELL1, PIP4K2A,
ZNF697, EYA1, CRBN, ABCA1, KRT33B, CTNND2, FMN2, GNG4, CSGALNACT1, AGBL1, EPHX1, MMS22L, SIDT2, MGC27382, KRTAP16-1, MAGI2, RABGAP1L, WDR1, MPHOSPH10, PLCD3, XPNPEP1, SCG3, DNAH12, ABCC13, RRBP1,
FARP2, WWOX, EXOSC3, PARD6B, SV2C, GALNTL6, ANK2, WDR17, ACOX3, UNC13C, PREX2, FRMD4A, CFAP20DC, PQBP1, FAM107B, PTN, ADD3, YPEL1, F9, FHOD3, BAG1, APPBP2, THBS4, TELO2, TMPO,
BMPR1B, ZNF180, ITGA1, IGDCC4, VWF, PRAG1, C4orf33, ALS2CL, COL4A1, COL5A1, GRHL2, BMP5, CHD9

Link: http://jjwanglab.org/gwasdb/gwasdb2/gwasdb2/go_trait/DOID:783
